endoplasmic reticulum protein-containing complex
Sus scrofa, Gene Ontology annotations

A protein complex that is part of an endoplasmic reticulum.

Identifier: GO:0140534
Parent terms: is a protein-containing complex; part of endoplasmic reticulum
Child terms with annotated genes: glycosylphosphatidylinositol-N-acetylglucosaminyltransferase (GPI-GnT) complex (7); ER ubiquitin ligase complex (6); signal recognition particle receptor complex (2); signal peptidase complex (5); oligosaccharyltransferase complex (16); fatty acid elongase complex (1); procollagen-proline 4-dioxygenase complex (4); glucosidase II complex (2); endoplasmic reticulum Sec complex (1); Sec62/Sec63 complex (1); dolichyl-phosphate-mannose-protein mannosyltransferase complex (2); SREBP-SCAP-Insig complex (3); VCP-NPL4-UFD1 AAA ATPase complex (6); luminal surveillance complex (2); endoplasmic reticulum chaperone complex (5); Derlin-1-VIMP complex (1); Derlin-1 retrotranslocation complex (7); GPI-anchor transamidase complex (5); MHC class I peptide loading complex (5); TAP complex (2); GET complex (3); UDP-N-acetylglucosamine transferase complex (2); Tapasin-ERp57 complex (1); Dsl1/NZR complex (3); translocon complex (3); EMC complex (10); ryanodine receptor complex (2); IRE1-TRAF2-ASK1 complex (4); phospholamban complex (1)
Aspect: cellular component
Evidence codes: IEA electronic annotation

Genes annotated directly (1):
- VCP (valosin containing protein): part of, IEA

Further genes annotated to more specific terms (100):
- A0A287AK90
- A0A4X1VS71
- A0A5G2R6L0
- A0A8W4F6H6
- A0A8W4F7H8
- AFG2B (AFG2 AAA ATPase homolog B)
- AMFR (autocrine motility factor receptor)
- CALR (calreticulin)
- CAMLG (calcium modulating ligand)
- CD27 (CD27 molecule)
- DAD1 (defender against cell death 1)
- DDOST (dolichyl-diphosphooligosaccharide--protein glycosyltransferase non-catalytic subunit)
- DPM2 (dolichyl-phosphate mannosyltransferase subunit 2, regulatory)
- ELOVL6 (ELOVL fatty acid elongase 6)
- EMC1 (ER membrane protein complex subunit 1)
- EMC10 (ER membrane protein complex subunit 10)
- EMC2 (ER membrane protein complex subunit 2)
- EMC3 (ER membrane protein complex subunit 3)
- EMC4 (ER membrane protein complex subunit 4)
- EMC6 (ER membrane protein complex subunit 6)
- EMC7 (ER membrane protein complex subunit 7)
- EMC8 (ER membrane protein complex subunit 8)
- EMC9 (ER membrane protein complex subunit 9)
- ERN1 (endoplasmic reticulum to nucleus signaling 1)
- ERN2 (endoplasmic reticulum to nucleus signaling 2)
- EXT1 (exostosin glycosyltransferase 1)
- FAF2 (Fas associated factor family member 2)
- FAM8A1 (family with sequence similarity 8 member A1)
- GANAB (glucosidase II alpha subunit)
- GET1 (guided entry of tail-anchored proteins factor 1)
- GET3 (guided entry of tail-anchored proteins factor 3, ATPase)
- GPAA1 (glycosylphosphatidylinositol anchor attachment 1)
- HAS2 (hyaluronan synthase 2)
- HERPUD1 (homocysteine inducible ER protein with ubiquitin like domain 1)
- HM13 (histocompatibility minor 13)
- HSPA5 (heat shock protein family A (Hsp70) member 5)
- INSIG1 (insulin induced gene 1)
- INSIG2 (insulin induced gene 2)
- LOC110256448 (phosphatidylinositol N-acetylglucosaminyltransferase subunit Y-like)
- MAGT1 (magnesium transporter 1)
- MAP3K5 (mitogen-activated protein kinase kinase kinase 5)
- MMGT1 (membrane magnesium transporter 1)
- MZB1 (marginal zone B and B1 cell specific protein)
- NBAS (NBAS subunit of NRZ tethering complex)
- NPLOC4 (NPL4 homolog, ubiquitin recognition factor)
- OS9 (OS9 endoplasmic reticulum lectin)
- OST4 (oligosaccharyltransferase complex subunit 4, non-catalytic)
- OSTC (oligosaccharyltransferase complex non-catalytic subunit)
- P4HA1 (prolyl 4-hydroxylase subunit alpha 1)
- P4HA2 (prolyl 4-hydroxylase subunit alpha 2)
- P4HA3 (prolyl 4-hydroxylase subunit alpha 3)
- P4HB (prolyl 4-hydroxylase subunit beta)
- PDIA3 (protein disulfide isomerase family A member 3)
- PIGA (phosphatidylinositol glycan anchor biosynthesis class A)
- PIGH (phosphatidylinositol glycan anchor biosynthesis class H)
- PIGK (phosphatidylinositol glycan anchor biosynthesis class K)
- PIGP (phosphatidylinositol glycan anchor biosynthesis class P)
- PIGQ (phosphatidylinositol glycan anchor biosynthesis class Q)
- PIGS (phosphatidylinositol glycan anchor biosynthesis class S)
- PIGT (phosphatidylinositol glycan anchor biosynthesis class T)
- PIGU (phosphatidylinositol glycan anchor biosynthesis class U)
- PLN (phospholamban)
- POMT1 (protein O-mannosyltransferase 1)
- POMT2 (protein O-mannosyltransferase 2)
- PPIB (peptidylprolyl isomerase B)
- PRKCSH (PRKCSH beta subunit of glucosidase II)
- RINT1 (RAD50 interactor 1)
- RNF125 (ring finger protein 125)
- RNF139 (ring finger protein 139)
- RPN1 (ribophorin I)
- RPN2 (ribophorin II)
- RYR1 (ryanodine receptor 1)
- RYR2 (ryanodine receptor 2)
- SDF2L1 (stromal cell derived factor 2 like 1)
- SEC11A (SEC11 homolog A, signal peptidase complex subunit)
- SEC11C (SEC11 homolog C, signal peptidase complex subunit)
- SEC61A1 (SEC61 translocon subunit alpha 1)
- SEC61B (SEC61 translocon subunit beta)
- SEC61G (SEC61 translocon subunit gamma)
- SEC63 (SEC63 homolog, protein translocation regulator)
- SEL1L (SEL1L adaptor subunit of ERAD E3 ubiquitin ligase)
- SELENOS (selenoprotein S)
- SPCS1 (signal peptidase complex subunit 1)
- SPCS2 (signal peptidase complex subunit 2)
- SPCS3 (signal peptidase complex subunit 3)
- SREBF2 (sterol regulatory element binding transcription factor 2)
- SRPRA (SRP receptor subunit alpha)
- SRPRB (SRP receptor subunit beta)
- STT3A (STT3 oligosaccharyltransferase complex catalytic subunit A)
- STT3B (STT3 oligosaccharyltransferase complex catalytic subunit B)
- SYVN1 (synoviolin 1)
- TAP1 (transporter 1, ATP binding cassette subfamily B member)
- TAP2 (transporter 2, ATP binding cassette subfamily B member)
- TMEM258 (transmembrane protein 258)
- TRAF2 (TNF receptor associated factor 2)
- TREX1 (three prime repair exonuclease 1)
- TUSC3 (tumor suppressor candidate 3)
- UBE2J1 (ubiquitin conjugating enzyme E2 J1)
- UFD1 (ubiquitin recognition factor in ER associated degradation 1)
- ZW10 (zw10 kinetochore protein)
